Transcription factor: Esr1 (estrogen receptor 1 (alpha)) (part 6 of 6)
Species: Mus musculus
Database: UniBind robust binding sites
Method: ChIP-seq peaks with a well-placed motif match, within 1000 bases of a transcription start site; from most of the collection's experiments

Genes with a site, most supported first, continued:
Gm6599, Lca5l, Igsf5, Gm49948, Gm49907, Bace2, Mx1, ENSMUSG00000116929, Fam3b, Tmem242, Dynlt1a, Tagap1, Rnaset2b, Gm49721, Fndc1, Rsph3a, Gm1604a, Rnaset2a, Gm49673, Cep43, 6530411M01Rik, 4930452A19Rik, Gm16168, Agpat4, Gm24794,
Plg, Slc22a1, Airn, Gm49959, Acat3, Gm49898, Smok2b, 4930474M22Rik, Gm5165, Lix1, Zfp677, Gm50433, Zfp760, Zfp229, Zfp944, Zfp758, Zfp945, 6330415G19Rik, Casp16, Bicdl2, Paqr4, 9530082P21Rik, Flywch2, Prss32, Prss30,
Prss22, Atp6v0c, Ccnf, ENSMUSG00000095396, Dnase1l2, Rab26, ENSMUSG00000117423, Ndufb10, Hs3st6, Baiap3, Gm25921, Prss29, ENSMUSG00000117577, Gng13, Metrn, Gm50367, Jmjd8, Rhbdl1, Wfikkn1, Pigq, Decr2, Pgap6, Luc7l, Gm50269, ENSMUSG00000118107,
Gm50274, Nkx2-5, Syngap1, Bak1, Itpr3, Ip6k3, Grm4, Gm49773, Tead3, Slc26a8, Mapk13, Brpf3, Gm49864, ENSMUSG00000087693, Mdga1, Gm50017, ENSMUSG00000118382, Gm50249, Gm15318, Gm50102, Akap8, Pglyrp2, Cyp4f16, Cyp4f40, Cyp4f15,
Zfp870, Cyp4f14, Cyp4f41-ps, Zfp472, Zfp952, Zfp763, Zfp563, Morc2b, Zfp101, Zfp414, Kank3, Ndufa7, Rps28, Zbtb22, Tapbp, Gm19412, H2-K2, Hsd17b8, Gm50336, Tap1, Psmb9, Psmb8, Tap2, Pbx2, Cfb,
Gm20547, 1110038B12Rik, Gm25744, Sapcd1, Msh5, Ddah2, Ly6g6c, Bag6, Lst1, H2-Q10, Ddr1, ENSMUSG00000093921, ENSMUSG00000092219, 4833427F10Rik, Dhx16, ENSMUSG00000092457, Crisp2, 9130008F23Rik, Cenpq, Mmut, Tnfrsf21, Adgrf1, ENSMUSG00000089849, Spats1, Gm16172,
Mrps18a, Tjap1, Cul7, Rrp36, Ppp2r5d, ENSMUSG00000084572, ENSMUSG00000089208, Usp49, Tspo2, Gm45330, Satb1, Sult1c2-ps1, Pot1b, Zfp119a, Chaf1a, Ubxn6, Lrg1, Acsbg2, Acsbg3, Tubb4a, Gpr108, Gm49871, ENSMUSG00000117296, Mtcl1, Gm49937,
Gm18961, Epb41l3, ENSMUSG00000097282, Gm9320, Gm15641, Lbh, Gm55377, Gm49880, Gm31235, Ltbp1, ENSMUSG00000087959, Eif2ak2, Gm37555, Gm49985, ENSMUSG00000117415, ENSMUSG00000088453, Thumpd2, Gm50042, Gm19689, Gm24240, Gm19696, Plekhh2, ENSMUSG00000065319, Abcg8, Ppm1b,
1110020A21Rik, Srbd1, Gm18832, ENSMUSG00000117628, Gm15978, ENSMUSG00000117486, Gm4832, Gm1976, Gm50091, Jcad, Rab18, ENSMUSG00000092097, Gm50079, Gm50032, Mir1901, Gm29200, Mir1948, Zfp521, 4933424G05Rik, ENSMUSG00000071867, Kctd1, ENSMUSG00000117627, Ttr, Gm16090, B4galt6,
Gm23207, Rmp24, ENSMUSG00000114511, Pik3c3, ENSMUSG00000091561, Sft2d3, Cdc23, Hspa9, ENSMUSG00000100320, Psd2, 4930471G03Rik, Gm50199, Taf7, Pcdhgc3, BC037039, Gm29994, Fchsd1, ENSMUSG00000118056, Spry4, ENSMUSG00000118257, Eif3j2, ENSMUSG00000093208, ENSMUSG00000118074, Pggt1b, Gm4840,
ENSMUSG00000046487, Cdo1, Gm49973, Hsd17b4, Cd63-ps, Gm27026, Gm50457, 9330117O12Rik, Zfp608, Gm4221, Gm24514, ENSMUSG00000088617, ENSMUSG00000118153, 2210409D07Rik, Isoc1, Adamts19, Chsy3, Pdgfrb, ENSMUSG00000093026, Mir378a, Ppargc1b, Gm46637, Lncbate10, Bvht, Grpel2,
1500015A07Rik, Wdr7, Gm50354, Gm50353, Gm50247, ENSMUSG00000097907, Lman1, Gm50143, Ccbe1, Gm15958, Gm50154, Pmaip1, Mppe1, Impa2, Prelid3a, Cep192, 4930549G23Rik, Rab27b, ENSMUSG00000076941, Gm17943, Me2, Mapk4, Gm9925, Ska1, Cfap53,
Gm26202, Katnal2, Ark2c, Epg5, Slc14a2, ENSMUSG00000090451, Rbfa, Hsbp1l1, Galr1, Rpl21-ps8, Mir5112, Tshz1, Cndp1, Socs6, Rttn, Mir6359, Dok6, Aldh3b3, Aldh3b2, Acy3, Tbx10, Cdk2ap2, Ssh3, Dpp3, Peli3,
Mrpl11, Tsga10ip, 4930481A15Rik, ENSMUSG00000051133, Fosl1, ENSMUSG00000098865, ENSMUSG00000098974, Frmd8, Cdc42ep2, Capn1, Cdc42bpg, Men1, Map4k2, ENSMUSG00000084221, Catsperz, Fermt3, Slc22a27, 9830166K06Rik, ENSMUSG00000087830, Gm25855, ENSMUSG00000108414, Polr2g, Snora57, 1810009A15Rik, Mir5136,
Gm49416, Gm50324, Gm50346, Fen1, Tmem258, 4930524O05Rik, Ccdc86, ENSMUSG00000101264, AW112010, Gm6501, Ms4a4d, ENSMUSG00000108947, Gm45115, Gm4952, Glyat, Keg1, Tle4, ENSMUSG00000117699, Prune2, Gm50277, ENSMUSG00000118270, Aldh1a7, ENSMUSG00000118047, Gm50310, Kank1,
Gm20616, Glis3, Slc1a1, Gm50425, Mir101b, Cd274, Il33, Rpl31-ps20, Mbl2, Ankrd22, Acta2, Gm50239, Fas, ENSMUSG00000098670, Ch25h, Gm26902, Ifit3, Gm25611, Rpp30, ENSMUSG00000117990, ENSMUSG00000118115, Pde6c, ENSMUSG00000118335, Slc35g1, Gm8717,
Noc3l, Cyp2c29, Cyp2c39, Cyp2c40, Cyp2c37, Cyp2c54, Cyp2c70, ENSMUSG00000114796, Pik3ap1, Slit1, Frat2, Rrp12, Gm46644, Ankrd2, ENSMUSG00000117728, Gm16541, ENSMUSG00000118354, Cyp2c23, Cwf19l1, Pkd2l1, 4930414N06Rik, ENSMUSG00000117848, Poll, Dpcd, Slc68a1,
Pcgf6, ENSMUSG00000118127, Gm26085, Gsto2, ENSMUSG00000097636, Adra2a, Gpam, ENSMUSG00000118099, Mir6715, Gm31912, Habp2, Gm50100, Afap1l2, 4930449E18Rik, Gm50271, Gm50285, Mir5623, 1810035K13Rik, Shtn1, ENSMUSG00000053117, Prlhr, Gm22005, Cdnf, Msantd7, Hspa14,
ENSMUSG00000086430, A230108P19Rik, ENSMUSG00000087485, Il15ra, E030013I19Rik, Rsu1, Gm13270, Trdmt1, Plxdc2, ENSMUSG00000076950, A930004D18Rik, Skida1, Dnajc1, Gm13344, Gm13335, Gm13380, Gpr158, Spopl, Il1rn, Psd4, Gm13415, Gm13387, Cysrt1, Rnf208, Ndor1,
Uap1l1, Ajm1, Lcn6, Kcnt1, ENSMUSG00000085545, Gm13358, Rexo4, ENSMUSG00000078061, Gfi1b, Ak8, Spaca9, Gm13385, Gm13393, 6530402F18Rik, ENSMUSG00000039798, Gle1, Zer1, Miga2, 9330198N18Rik, ENSMUSG00000085491, Exosc2, Gm13441, Lcn2, Gm37169, Gm13412,
Ak1, Garnl3, Gm23546, Gm13537, ENSMUSG00000085742, Hspa5, Cutal, Hc, AI182371, Glt6d2, Ggta1, ENSMUSG00000081421, Rc3h2, Mir5128, Strbp, Nek6, ENSMUSG00000085201, Olfml2a, Arpc5l, Gm16523, Mir5129, Gm13481, Gm13525, Gm13499, Gm13522,
Fmnl2, Gm13559, Tanc1, Gm13580, Dpp4, Gca, Fign, Spc25, Gm13613, Mettl5, ENSMUSG00000085735, Gorasp2, Gm26558, ENSMUSG00000088066, Sp3os, Sp3, Chrna1os, Chn1os1, ENSMUSG00000052371, Osbpl6, ENSMUSG00000105724, Gm14463, Cerkl, ENSMUSG00000082494, Fam171b,
Gm13715, Or9m1b, ENSMUSG00000082108, Psmc3, Gm13778, Pacsin3, Lrp4, ENSMUSG00000087018, Mir7221, Chst1, Gm13792, Mir670, Fjx1, Cd44, Apip, Pdhx, ENSMUSG00000076233, ENSMUSG00000082845, Gm13885, Cstf3, ENSMUSG00000099243, Wt1, Wt1os, ENSMUSG00000105450, Gm22813,
Arl14ep, Bbox1, Fibin, Ryr3, ENSMUSG00000085222, Gm28492, Gm13976, 4930528P14Rik, Meis2, D330050G23Rik, ENSMUSG00000099470, Gm13985, Gm36979, Thbs1, Fsip1, Srp14, Inafm2, Ccdc9b, Rmdn3, Ppp1r14d, Spint1, Rhov, Ndufaf1, Ltk, Tyro3,
Cdan1, Tmem62, ENSMUSG00000105465, Mapda, Lcmt2, Spata5l1, Slc30a4, Ctxn2, ENSMUSG00000053615, Galk2, Usp50, Itpripl1, Snrnp200, 1810024B03Rik, Bub1, Gm29010, ENSMUSG00000109931, Fbln7, Chchd5, ENSMUSG00000103532, Tgm6, Snrpb, 1700020A23Rik, ENSMUSG00000100963, Ubox5,
Fastkd5, Itpa, Gm11037, ENSMUSG00000082044, Lamr1-ps1, Chgb, Ankef1, Jag1, Flrt3, Kif16bos, Slc24a3, Gm11763, ENSMUSG00000001768, Nkx2-4, Nkx2-2, Gzf1, Cstdc2, Cst3, Zfp120, Zfp1001, Acss1, E130215H24Rik, Vsx1, Pygb, Snph,
Tmem74bos, Tmem74b, Psmf1, Angpt4, Scrt2, Rem1, Id1, ENSMUSG00000093306, Dusp15, Tspyl3, Nol4l, Dnmt3b, ENSMUSG00000079000, Bpifb4, Raly, Procr, Cep250, ENSMUSG00000055494, Gm14169, Tgif2, 5730471H19Rik, Dsn1, Gm25407, D630003M21Rik, Snhg17,
Gm826, Wfdc15b, Slpi, Rbpjl, Dbndd2, Spint3, Wfdc11, Pltp, Zfp334, Gm28163, Gm11465, ENSMUSG00000085618, ENSMUSG00000083661, Gm11476, Gm11475, Cebpb, ENSMUSG00000085411, Gm14237, Kcng1, Mir7004, Atp9a, ENSMUSG00000080415, Pfdn4, ENSMUSG00000093160, Vapb,
Edn3, Gm14393, Gm14403, Zfp971, Cdh4, Taf4, 4921531C22Rik, Mtg2, Rps21, Mir3091, Mir1a-1, ENSMUSG00000074507, Mir124a-3, ENSMUSG00000098051, Nkain4, Gm14341, Uckl1os, Polr3k, ENSMUSG00000098982, 2700069I18Rik, Il7, Gm16685, 4930539M17Rik, ENSMUSG00000103011, Lrrcc1,
ENSMUSG00000102699, Gm17935, Naaladl2, Mir3092, Tmem212, Mir466q, Gm38080, Phc3, Gm2979, Zmat3, Gm37123, Kcnmb3, Gm37640, Gnb4, Ndufb5, Mrpl47, Gm29135, Sox2ot, Gm42693, Mccc1, Mccc1os, Bbs12, Gm43439, Gm12564, Gm7815,
Fat4, ENSMUSG00000089520, 1700017G19Rik, Pgrmc2, ENSMUSG00000105297, Platr4, Gm37854, Ndufc1, Maml3, Gm30173, Gm2447, ENSMUSG00000085174, Frem2, Trpc4, Gm43098, ENSMUSG00000088570, Serp1, Eif2a, Gm25572, Med12l, Gm43570, Igsf10, ENSMUSG00000102564, Plch1, Gm37078,
ENSMUSG00000103641, Mlf1, Gm17402, Lxn, Rarres1, ENSMUSG00000103718, Gm17214, Slitrk3, Bche, Serpini1, ENSMUSG00000037096, Gm43348, Rbm46, Fgb, Mir466k, Gm37493, Kirrel1, Lrrc71, Ntrk1, Prcc, Mrpl24, Iqgap3, Glmp, Paqr6, Slc25a44,
1500004A13Rik, Msto1, Rusc1, Fdps, ENSMUSG00000105204, Pklr, Hcn3, Clk2, Thbs3, Slc50a1, Gm22642, Efna4, ENSMUSG00000097004, Dcst2, Pbxip1, Pmvk, Kcnn3, She, Atp8b2, Gm24185, ENSMUSG00000105350, Slc27a3, Ilf2, S100a16, S100a8,
Tchhl1, S100a11, Gm43401, Cgn, Psmb4, Rfx5, Pi4kb, Sema6c, Anxa9, Gm42578, Setdb1, Golph3l, Gm42671, Adamtsl4, Ca14, Plekho1, Mtmr11, Gm38227, ENSMUSG00000097299, ENSMUSG00000097539, ENSMUSG00000064796, Terc, ENSMUSG00000098392, ENSMUSG00000087610, Rbm8a,
6330549D23Rik, Itga10, Pias3, Fmo5, Phgdh, Hsd3b5, Hsd3b1, Tbx15, Gm43466, Ttf2, ENSMUSG00000083546, Mab21l3, Casq2, Gm43241, Tspan2, Tspan2os, Gm43066, ENSMUSG00000085754, Gm15471, Gm43260, ENSMUSG00000084653, Kcnd3, Kcnd3os, Dennd2d, A630076J17Rik,
ENSMUSG00000089664, Gstm3, ENSMUSG00000087357, Gm12499, Gstm4, Gnai3, Amigo1, Psma5, ENSMUSG00000085102, Elapor1, Gm43435, Wdr47, Ntng1, Olfm3, S1pr1, Gm9889, Vcam1, Gm29151, Cdc14a, Dbt, Lrrc39, ENSMUSG00000106125, Gm43542, 4930455H04Rik, 1700061I17Rik,
Plppr5, Gm9353, ENSMUSG00000104902, Dnttip2, Synpo2, Mettl14, Arsj, Gm43006, ENSMUSG00000086679, Gm25501, Gm43653, Fam241a, Pitx2, Enpep, Casp6, Etnppl, ENSMUSG00000104579, Lef1, Lef1os1, ENSMUSG00000106069, Cxxc4, Nfkb1, ENSMUSG00000105545, ENSMUSG00000105327, ENSMUSG00000080330,
ENSMUSG00000105427, Dnajb14, 0610031O16Rik, Gm16559, Adh6-ps1, Bmpr1b, Gbp5, Kyat3, Gm15540, Gtf2b, Gm42705, Selenof, Hs2st1, ENSMUSG00000064960, Col24a1, Bcl10, Mcoln2, Lpar3, Adgrl2, ENSMUSG00000105797, ENSMUSG00000106515, 4930555A03Rik, Nexn, St6galnac3, Negr1,
ENSMUSG00000085084, ENSMUSG00000102322, Ptger3, Gm43485, ENSMUSG00000083186, ENSMUSG00000086052, Dpy19l4, Esrp1, Virma, ENSMUSG00000086103, Cdh17, Necab1, Mir6400, Ripk2, Parail, Tstd3, Faxc, Pou3f2, Klhl32, Epha7, ENSMUSG00000083872, ENSMUSG00000083887, Rigi, Topors, Gm12391,
Gm12402, Myorg, Gm25010, Msmp, Hint2, Clta, ENSMUSG00000086205, Polr1e, Fbxo10, Tomm5, Exosc3, ENSMUSG00000083541, ENSMUSG00000088892, Gm22055, Gm12411, Gm12408, ENSMUSG00000085876, Gm22247, Coro2a, Alg2, Sec61b, Cavin4, Acnat2, Aldob, Grin3a,
Lexis1, Mexis, Zfp462, Rad23b, ENSMUSG00000084144, Gm12506, Elp1, Abitram, Epb41l4b, ENSMUSG00000085654, ENSMUSG00000073846, Gng10, Mup6, ENSMUSG00000083304, Prpf4, Cdc26, Pole3, 4933430I17Rik, ENSMUSG00000086139, Mir455, Akna, Tnfsf15, Tnc, Gm11216, Gm11260,
ENSMUSG00000086293, Cer1, ENSMUSG00000086413, Adamtsl1, Haus6, Ifna12, Ifna13, Gm13273, Gm13277, Gm13275, Gm13288, Ifna4, Mir31, Gm49890, Gm12602, Mtap, Cdkn2b, Elavl2, Cyp2j5, Nfia, Patj, Kank4, Gm12852, Foxd3, ENSMUSG00000092763,
Itgb3bp, ENSMUSG00000086385, Ube2uos, Gm24468, Gm12793, Lepr, Dynlt5, Dab1, Tmem61, Ttc22, Ssbp3, Dio1, Gm12869, ENSMUSG00000028612, Podn, ENSMUSG00000083957, Kti12, 9630013D21Rik, Spata6, Foxd2, Foxd2os, Gm24045, Tal1, Cyp4a32, Lurap1,
ENSMUSG00000082592, Ipp, Nasp, Akr1a1, Tesk2, Rpl36-ps8, Ptch2, Dynlt4, Btbd19, Best4-ps, ENSMUSG00000094405, Slc6a9, B4galt2, Gm12841, Ptprf, Tie1, Tmem125, Ybx1, Gm37817, Scmh1, Kcnq4, Smap2, Mfsd2a, ENSMUSG00000086443, Mycl,
Bmp8b, Ppie, Hpcal4, Bmp8a, Ndufs5, ENSMUSG00000086087, Fhl3, Mir698, Zc3h12a, Oscp1, Ago4, Dlgap3, Gja4, Gm12958, Azin2, Rnf19b, 1700086P04Rik, Hpca, Sync, Rbbp4, Zbtb8os, Zbtb8a, Ccdc28b, Mir7016, Spocd1,
Zcchc17, Snrnp40, Mecr, Tmem200b, Gm50475, ENSMUSG00000084869, Oprd1, Snora73a, Snora73b, Snhg3, Med18, Gm12999, Xkr8, Ahdc1, Trnp1, Crybg2, Sh3bgrl3, Gm13195, Extl1, ENSMUSG00000085002, Gm12991, ENSMUSG00000082743, Hmgcl, Tcea3, ENSMUSG00000082711,
C1qc, ENSMUSG00000092848, ENSMUSG00000093294, Cdc42, Cela3a, Rap1gapos, Alpl, Sh2d5, Cda, ENSMUSG00000083404, ENSMUSG00000080708, Klhdc7a, Mir2139, ENSMUSG00000086960, Gm13021, Gm50453, Arhgef10l, Padi3, Mfap2, ENSMUSG00000085395, ENSMUSG00000093180, Plekhm2, Agmat, Tmem51, Tmem51os1,
Mir7021, Gm22039, ENSMUSG00000081792, Pramel12, ENSMUSG00000082334, ENSMUSG00000093975, Zfp933, Miip, Fv1, 2510039O18Rik, Angptl7, Casz1, ENSMUSG00000086606, Dffa, Cort, Gm24381, ENSMUSG00000086949, Clstn1, Mir34a, Gm37795, Slc2a5, ENSMUSG00000087094, ENSMUSG00000085787, Thap3, Kcnab2,
Nphp4, Smim1, Prdm16, Prdm16os, Prxl2b, Gabrd, Cfap74, Ankrd65, Gm16008, 9430015G10Rik, Perm1, ENSMUSG00000096042, Steap4, ENSMUSG00000105068, Gm15611, ENSMUSG00000114430, Sema3a, Gm52805, Cd36, Gm43680, Lrrc17, Psmc2, Dnajc2, A930003O13Rik, Lhfpl3,
ENSMUSG00000096832, ENSMUSG00000105987, Tomm7, Snhg26, Gbx1, Chpf2, 1500035N22Rik, Gm43611, En2, Gm43610, Il6, Tyms, Mir1960, Dpysl5, Gm43808, Emilin1, Preb, Tcf23, Slc30a3, Gm9924, Mpv17, Krtcap3, Gckr, Gm43809, Gm15615,
ENSMUSG00000107211, Gm43312, Gm15613, Gm2420, Spon2, Gm43851, Nat8l, Zfyve28, Cfap99, Gm43458, Gm42559, Psapl1, Tada2b, Cfap184, Ppp2r2cos, Jakmip1, ENSMUSG00000107307, Stx18, Tmem128, Zfp518b, Gm42551, C1qtnf7, Cc2d2a, Gm43508, Gm43507,
Slit2, ENSMUSG00000105442, Ppargc1a, Ccdc149, Slc34a2, ENSMUSG00000090642, Gm42976, Rfc1, Klb, ENSMUSG00000106291, Gm42729, Pds5a, Nsun7, ENSMUSG00000106706, Gm43279, Gm15948, Shisa3, ENSMUSG00000106947, ENSMUSG00000085363, Nfxl1, Gm10135, Gm42734, Ociad2, Spata18, Gm42599,
Lnx1, Gm42575, Gm43101, ENSMUSG00000107061, Gm28865, ENSMUSG00000106756, Nmu, Gm42666, Exoc1, ENSMUSG00000072852, Spmap2l, Gm34648, Gm34728, ENSMUSG00000107232, Gm22011, ENSMUSG00000106282, Ugt2b1, Ugt2b36, Ugt2b5, Gm21049, Sult1b1, Gm43449, Afm, ENSMUSG00000106863, Rassf6,
Gm19619, Gm25290, Gm43040, Cxcl9, ENSMUSG00000060183, Mir6415, Cnot6l, Gm24623, Gm33370, Gm43144, ENSMUSG00000045238, Hnrnpd, Plac8, ENSMUSG00000106586, Arhgap24, Slc10a6, Mir5619, Dspp, Abcg3, Gm32921, ENSMUSG00000099061, Gm29464, Gm43423, Atp5me, ENSMUSG00000118523,
Slc26a1, Crlf2, Gm35315, Gm15792, ENSMUSG00000096238, Chek2, Hscb, ENSMUSG00000099130, E130006D01Rik, ENSMUSG00000105376, Sez6l, Crybb3, Gm43246, Gm42161, Myo1h, Mir7028, Mir6240, Oasl1, Gm13822, ENSMUSG00000086054, Hnf1aos2, Gm13828, Pop5, Dynll1, ENSMUSG00000086368,
ENSMUSG00000107353, ENSMUSG00000081282, ENSMUSG00000086945, Srrm4, Gm3786, BC051077, Gm30657, Gm43052, 4930413E15Rik, Gm7538, Gm16064, Gm42654, Sds, ENSMUSG00000106825, Rasal1, Gm15749, Dtx1, Oas1g, Gm42866, ENSMUSG00000104872, ENSMUSG00000105795, Gm43361, Mir8115, Gm10064, Orai1,
ENSMUSG00000106555, Gm43412, Rhof, 4932422M17Rik, Hpd, Gm43409, Gm15751, B3gnt4, Gm37939, Abcb9, Scarb1, Tmem132cos, Gm42499, Fzd10os, Fzd10, Sfswap, ENSMUSG00000104873, Chchd2, Gusb, Gm42467, Gm29681, Gm43019, Gm43188, Eln, Tmem270,
Mettl27, 9030607J07Rik, Abhd11, Fzd9, Nsun5, Dtx2, Rasa4, Col26a1, 4933404O12Rik, Srrt, Slc12a9, Tfr2, Pcolce, Lrch4, Spacdr, Zcwpw1, Cyp3a13, ENSMUSG00000089783, Gm43645, Zfp68, Gm42815, A430033K04Rik, Fam20c, Adap1, Mir339,
Gper1, Chlsn, Grifin, Brat1, ENSMUSG00000084934, Ap5z1, Tnrc18, ENSMUSG00000097559, ENSMUSG00000090981, Spdye4b, Rbak, Zdhhc4, ENSMUSG00000089889, Gm23995, Zkscan5, Cyp3a11, ENSMUSG00000104895, Gm8458, Gm15739, Wasf3, ENSMUSG00000107079, Slc7a1, 2210417A02Rik, Gm42788, ENSMUSG00000107317,
ENSMUSG00000106674, Gm43450, Gm15933, Gm23641, N4bp2l1, N4bp2l2, Gm24630, Stard13, ENSMUSG00000107387, 1700019G24Rik, Gm20619, Gm27018, ENSMUSG00000097669, Dlx5, Asns, Gm43962, Smim30, 1110019D14Rik, Gm36503, Tes, Gm15473, Gm4876, Lsm8, ENSMUSG00000106874, Kcnd2,
Gm42573, Iqub, Gm22267, ENSMUSG00000043340, Gm42547, Prrt4, Strip2, Rncr4, ENSMUSG00000087846, Zc3hc1, Gm14532, Mkln1, Mkln1os, Podxl, Gm43154, 1700012A03Rik, Lrguk, ENSMUSG00000087613, Bpgm, Gm13860, Tmem140, Wdr91, 1700065J11Rik, Gm23273, 9330158H04Rik,
Dgki, Gm7463, Trim24, Ssbp1, Trbv13-3, Ephb6, Fam131b, Epha1, Tas2r126, Arhgef5, Cul1, ENSMUSG00000052241, Rny3, Rny1, Zfp956, Gimap8, ENSMUSG00000108117, Tmem176a, Tmem176b, Aoc1, Malsu1, Fam221a, Gsdme, Mir148a, Gm6559,
Nfe2l3, Gm15050, Hoxa11, ENSMUSG00000086427, ENSMUSG00000098435, ENSMUSG00000098717, ENSMUSG00000102373, Evx1, Evx1os, Jazf1, ENSMUSG00000080205, Wipf3, ENSMUSG00000108081, Ghrhr, ENSMUSG00000108260, Nap1l5, Ccser1, ENSMUSG00000097924, Qrfprl, Ndnf, Gm25260, Igkv4-59, Igkv4-58, Igkv4-54, Fabp1,
Reep1, Gm26628, Gm29438, Atoh8, 0610030E20Rik, Sh2d6, Capg, Suclg1, Hk2, Dqx1, Tlx2, Pcgf1, 1700003E16Rik, Wdr54, Stambp, Cd207, Vax2, Vax2os, Atp6v1b1, Nagk, Dysf, Gm15475, Gm43959, Smyd5, Egr4,
Alms1, Nat8b-ps, Gm44089, Gm43917, A430078I02Rik, Gm44414, Prokr1, ENSMUSG00000108120, Gm44388, Gm44170, Kbtbd12, Podxl2, Gm44203, Gm45901, Gm44236, Aldh1l1, ENSMUSG00000108784, ENSMUSG00000108574, Gm15737, Adamts9, ENSMUSG00000092767, Arl6ip5, ENSMUSG00000065017, ENSMUSG00000105902, ENSMUSG00000088699,
Gpr27, Shq1, Gm44169, Rpl36-ps12, Gm44101, Oxtr, Rad18, Cidec, Il17re, ENSMUSG00000097671, Gm43912, Ghrl, Gm44033, Gm44332, Gm53039, Gm44079, Mkrn2, Rpl32, Snora7a, Gm44103, Alox5, Zfp422, Mir7043, Depp1, Rassf4,
ENSMUSG00000071237, Zfp239, Fxyd4, Lrtm2, Cecr2, Gm4651, ENSMUSG00000108096, Tuba8, Gm15856, Usp18, Gm44148, Slc6a13, ENSMUSG00000078042, Iqsec3, Mug5, Mug7-ps, Dppa3, Gm18840, Eno2, Lrrc23, Spsb2, P3h3, ENSMUSG00000055818, Ptms, ENSMUSG00000065765,
ENSMUSG00000107761, Plekhg6, Ntf3, Ccnd2, Cracr2a, ENSMUSG00000088177, Tspan11, Tulp3, Gm26770, ENSMUSG00000107946, ENSMUSG00000098268, 2310001H17Rik, Clec1b, Ybx3, Gm17088, Mansc1, ENSMUSG00000108196, Emp1, Gm50630, ENSMUSG00000107567, Dera, Gm44159, ENSMUSG00000080921, Slco1b2, Recql,
Golt1b, Abcc9, Sox5, Gm26666, Irag2, Gm43909, Sspn, Mrps35, ENSMUSG00000063171, Ndufa3, Gm15873, Dnaaf3, Tmem86b, Il11, Isoc2a, ENSMUSG00000108923, Gm44697, Zfp606, 1810019N24Rik, Slc27a5, Sult2a3, Obox4-ps1, Ehd2, Bicra, Zfp541,
Gm45409, Gm45510, ENSMUSG00000108610, Pnma8b, ENSMUSG00000108807, Pglyrp1, Ccdc61, ENSMUSG00000074355, Meiosin, Vasp, Gemin7, Clasrp, Relb, Clptm1, Gm16174, Zfp114, Zfp111, Zfp109, Smg9, Plaur, Cadm4, ENSMUSG00000097215, Gm5893, Zfp574, Pou2f2,
Lipe, 4732471J01Rik, Ceacam1, Erich4, Dmac2, B3gnt8, ENSMUSG00000108487, Api5-ps, Cyp2f2, Ltbp4, Shkbp1, Zfp607b, Gm44744, Plekhg2, Gm6518, Nccrp1, Mir1964, Cox7a1, Tbcb, Polr2i, 1700020L13Rik, Wdr62, Syne4, Prodh2, Psenen,
U2af1l4, Gm49396, Gapdhs, Ffar2, Hamp2, ENSMUSG00000104113, Wtip, Gpi1, Gm12781, ENSMUSG00000093153, Gpatch1, Rhpn2, Cep89, Faap24, Dpy19l3, ENSMUSG00000108711, ENSMUSG00000093216, Tshz3, ENSMUSG00000104420, Zfp536, Gm44992, A230077H06Rik, AI987944, Gm17102, AW146154,
Gm20449, Zfp788, Gm44540, 2310002F09Rik, Klk6, Klk1b4, Clec11a, 1700008O03Rik, Syt3, Aspdh, Josd2, ENSMUSG00000108322, Gm18256, Med25, Rcn3, Kash5, Dkkl1, Gm45619, Kcna7, Tulp2, Gm45808, Hsd17b14, 0610005C13Rik, ENSMUSG00000110357, Ntn5,
ENSMUSG00000003271, Grin2d, Odad1, Gm45442, Abcc6, ENSMUSG00000094229, Saal1, Saa4, Saa2, ENSMUSG00000087298, Spty2d1, Gm32031, LOC102637012, ENSMUSG00000108950, Nell1, Svip, Peg12, Chrna7, E030018B13Rik, Fan1, Tjp1, Gm26827, Gm44752, Aldh1a3, Adamts17,
Ttc23, Gm39027, Pgpep1l, Fam169b, Gm44692, Gm44946, Nr2f2, ENSMUSG00000066697, Gm28744, 4930429H19Rik, Gm44734, Gm45005, St8sia2, ENSMUSG00000087896, ENSMUSG00000108788, Mir9-3hg, ENSMUSG00000108506, Platr32, Ndufs6b, BC048679, Homer2, Bnc1, ENSMUSG00000052779, Gm44917, ENSMUSG00000030636,
Mesd, Gm49493, Rab38, Gm44860, Gm44861, Gm45223, Gm45222, Gm45220, Gm45178, Fam181b, ENSMUSG00000054061, Kctd14, ENSMUSG00000097749, ENSMUSG00000108764, Thap12, ENSMUSG00000086477, ENSMUSG00000109149, Uvrag, Gm45185, Gm45012, Xrra1, Spcs2, Gm18959, Chrdl2, P4ha3,
ENSMUSG00000082210, Plekhb1, P2ry6, Stard10, Mir139, ENSMUSG00000110301, Numa1, Art5, Trim21, Gm45527, Trim30a, Smpd1, Apbb1, Hpx, Dnhd1, ENSMUSG00000086414, ENSMUSG00000109107, Stk33, 1700095J03Rik, Dennd2b, BC051019, Ascl3, Nrip3, Scube2, Gm23100,
Gm45819, 1600010M07Rik, Ctr9, Galnt18, Rassf10, ENSMUSG00000110207, Bmal1, Gm45614, ENSMUSG00000089467, Pde3b, 4933406I18Rik, Pik3c2a, ENSMUSG00000108461, Gm23229, Gm32766, Syt17, Gm44652, Gm45236, Acsm3, Rexo5, Eri2, Mosmo, ENSMUSG00000097343, Ndufab1, Chp2,
Gm45847, Gm45846, Lcmt1, Gm17136, 1700123J17Rik, Gm30928, Nupr1, Sult1a1, ENSMUSG00000082922, Mapk3, Tmem219, Cdipt, Cdiptos, Spn, Zfp764, ENSMUSG00000108479, Pycard, Gm45205, ENSMUSG00000087530, 4931431B13Rik, Armc5, ENSMUSG00000084964, Gm32884, Gm44778, ENSMUSG00000099232,
Gm16764, Mmp21, ENSMUSG00000108478, Mgmt, Gm45397, Gm45613, Dpysl4, Cyp2e1, BC024386, Gm45299, B4galnt4, Cdhr5, Polr2l, Gm45416, Prr33, Igf2, Igf2os, Ins2, Cd81, R74862, Kcnq1, Slc67a1, Tnfrsf22, ENSMUSG00000076944, Mir6404,
Mir3105, Cttn, Gm14376, Ano1, Gm44930, ENSMUSG00000103394, Gm44929, Bc1, Tpcn2, Zfp358, Rps23rg1, Camsap3, Prr36, Snapc2, ENSMUSG00000087876, Tnfsf13b, Gm44784, Gm45045, 4833411C07Rik, ENSMUSG00000109291, 3930402G23Rik, ENSMUSG00000109029, ENSMUSG00000110245, Mcf2l, Gm15353,
Grtp1, ENSMUSG00000099338, Adprhl1, Atp4b, Grk1, Gm24698, ENSMUSG00000104767, Erich1, ENSMUSG00000074461, Gm15357, Defb1, Nek5, Nek3, Thsd1, Ikbkb, Plat, Gm15816, Gm30692, Tcim, Ido2, Adam5, Htra4, Fgfr1, ENSMUSG00000084543, Adgra2,
Brf2, Got1l1, Adrb3, ENSMUSG00000109953, Rnf122, Gm45817, Gm9951, Gm34368, Gm45625, Gm45301, Gm16793, Gm38414, Pdgfrl, B430010I23Rik, ENSMUSG00000085445, Frg1, Mtnr1a, Gm45576, Vegfc, Hand2, Hdnr, ENSMUSG00000109899, Aadat, Cpe, Msmo1,
Gm45345, Naf1, Nat1, Csgalnact1, Pbx4, Hapln4, Borcs8, Rfxank, Iqcn, Kcnn1, Tmem221, Mir7068, Gm39288, ENSMUSG00000094594, Inpp4b, ENSMUSG00000090584, Gm25138, Ptger1, Mir1668, Gm45778, Misp3, Mir1199, Rln3, Dcaf15, Gm50464,
Gcdh, Mir7070, Wdr83, Wdr83os, Abcc12, ENSMUSG00000098534, Gm5118, ENSMUSG00000089301, Nod2, Sall1, Tox3, Gm19935, Gm45643, Rbl2, Gm45290, Irx3, ENSMUSG00000046413, Mmp2, Lpcat2, ENSMUSG00000109669, Ces1b, Ces1c, Ces1f, Ces1g, Mt2,
Gm45774, ENSMUSG00000110524, Pllp, ENSMUSG00000110708, Cx3cl1, Cngb1, Mmp15, Gins3, Gm45258, Gm39234, Cklf, Cmtm4, Ces2c, ENSMUSG00000089748, Ces2g, Ces2h, Gm45725, Ces3b, Ces4a, Nol3, Matcap1, ENSMUSG00000110611, Tmem208, Fbxl9, Lrrc36,
Agrp, Gm5914, Pard6a, Acd, Enkd1, 4933405L10Rik, Gfod2, Thap11, Mir7074, Dpep2, Esrp2, 1810019D21Rik, Zfp90, ENSMUSG00000054069, Cdh3, ENSMUSG00000060019, Rpl10-ps2, ENSMUSG00000102271, Psmd7, Gm38318, D030068K23Rik, Aars1, ENSMUSG00000092671, Exosc6, Nudt7,
Gm45733, Dynlrb2, Cdyl2, Bco1, Cdh13, ENSMUSG00000110453, Atp2c2, Klhl36, Gm26971, 1700016A09Rik, Gm45834, Gm28324, Foxf1, ENSMUSG00000097097, ENSMUSG00000097783, Gm17786, Map1lc3b, ENSMUSG00000064642, Zfp469, Mvd, Pabpn1l, Gm45893, Cdh15, Cpne7, Cdk10,
Spire2, Tubb3, Drc4, Nup133, Gm45890, Tsnax, Disc1, Gm16237, Map3k21, Kcnk1, Gm31718, Rbm34, Nrp1, Mir1903, Zfp1006, Gm32856, Gm10715, Alkbh8, Msantd4, Mmp27, Mmp7, Birc3, Gm47334, ENSMUSG00000111061, Ccdc82,
Cep57, Fam76b, ENSMUSG00000111097, Gm47326, ENSMUSG00000111085, ENSMUSG00000082564, Med17, Cep295, Gm5119, Fat3, Zfp558, Gm7769, Zfp560, ENSMUSG00000110910, Zfp426, Dnmt1, Gm26592, Mir7082, Tyk2, S1pr5, Gm48303, Atg4d, Spc24, Rgl3, Cnn1,
Zfp872, Gm48478, Gm16164, Adamts8, Barx2, Fli1, Gm27163, Gm32171, Dcps, Ddx25, Pus3, Gm48716, Pknox2, Clmp, Gm48294, Jhy, Ubash3b, ENSMUSG00000111462, ENSMUSG00000111511, ENSMUSG00000096114, Tlcd5, Mcam, ENSMUSG00000097617, Abcg4, Upk2,
ENSMUSG00000060380, Gm47205, Gm47231, Gm47232, BC049987, Phldb1, Ttc36, Mpzl3, Gm48840, Gm47596, Mir7087, Apoa1, Apoa4, Gm47528, ENSMUSG00000074373, Apoa5, Gm47144, Fdxacb1, Cfap68, Gm25558, Layn, Hoatz, Mir34b, Arhgap20, Zc3h12c,
Poglut3, 4930550C14Rik, Tnfaip8l3, Cib2, Gm47176, Cspg4, Neil1, Commd4, Gm18996, Mpi, Ubl7, ENSMUSG00000097604, Pml, 4930461G14Rik, Cd276, ENSMUSG00000103486, ENSMUSG00000093473, Hcn4, Celf6, Gm47676, Gm17853, Lrrc49, Gm47923, ENSMUSG00000111169, 4933433G08Rik,
I730028E13Rik, Kif23, ENSMUSG00000084540, Itga11, Cln6, Gm24526, Gm48193, Aagab, Iqch, ENSMUSG00000093759, Uchl4, Igdcc3, ENSMUSG00000095892, ENSMUSG00000111092, Slc51b, Plekho2, ENSMUSG00000059237, Vps13c, Fam81a, Ccnb2, ENSMUSG00000111631, Aqp9, Gm32511, ENSMUSG00000077821, Gm19353,
Tex9, Rsl24d1, Onecut1, Tmod3, Sack1b, Gm23609, Cgas, Gm17324, Cd109, ENSMUSG00000111336, ENSMUSG00000111492, Col12a1, Gm27216, Lca5, ENSMUSG00000111820, Elovl4, Gm48832, Me1, A330041J22Rik, Nt5e, ENSMUSG00000094179, ENSMUSG00000094263, Mthfs, Minar1, Adamts7,
ENSMUSG00000081520, Tbc1d2b, Plscr1, Gm5370, ENSMUSG00000110827, ENSMUSG00000100825, Pls1, ENSMUSG00000099049, Zbtb38, ENSMUSG00000104167, Gm25607, Rbp1, Gm37637, Mrps22, Prr23a3, Dzip1l, Slc35g2, Gm3081, Ephb1, Rab6b, Srprb, Inhca, Gm37649, Tmem108, Acp3,
Gm24631, ENSMUSG00000086296, Rpl29, Rad54l2, 6430571L13Rik, Cacna2d2, Tmem115, ENSMUSG00000102324, Gm23856, Uba7, Amigo3, 4930447F24Rik, Amt, Gpx1, Gm37401, Celsr3, Tmem89, Trex1, Gm7628, Camp, Mir6236, Gm10030, Rtp3, Gm43814, Ccrl2,
Gm36251, Fbxl2, Gm23889, Gm33460, Gm45897, Ctdspl, Vill, Gm47289, ENSMUSG00000088713, Gm47320, Wdr48, Gm2449, Gm26448, ENSMUSG00000111498, Cyp8b1, 1700048O20Rik, Gm49343, Pomgnt2, ENSMUSG00000111873, Gm26797, 9530059O14Rik, Gm23323, Gm14381, Flicr, Ppp1r3f,
Ccdc22, Gm36995, Syp, Magix, Wdr45, Gm45208, Praf2, Otud5, Pim2, Suv39h1, Gm6787, Tbc1d25, B630019K06Rik, Dynlt3, Sytl5, Rpgr, Otc, Gm14635, Atp6ap2, Ndp, Kdm6a, Gm5383, Rp2, Jade3, Rgn,
Mir5617, Syn1, Zfp182, ENSMUSG00000083290, Klhl13, Gm14523, Lonrf3, Gm14549, Nkrf, Tmem255a, Rhox7-ps1, Gria3, Gm37564, Apln, Rbmx2, ENSMUSG00000082660, Frmd7, Pabir2, Mospd1, Rtl8c, Rtl8a, Zfp449, Slc9a6, Map7d3, Rbmx,
Mcf2, Hapstr2, Slitrk2, ENSMUSG00000086989, Tmem185a, Cd99l2, Hmgb3, Cetn2, Nsdhl, Zfp275, Dusp9, Bcap31, Abcd1, Flna, ENSMUSG00000064981, Tafazzin, Dnase1l1, Slc10a3, G6pdx, Mpp1, Dxz4, Tab3, Gm6964, Gm5400, Ophn1,
Yipf6, Efnb1, Igbp1, P2ry4, Pdzd11, Kif4, Dlg3, Gm22472, Med12, Gjb1, Rtl5, Ercc6l, Cited1, Gm14858, Gm19200, Gm14848, ENSMUSG00000081004, Gm14874, Rlim, Magee1, Atrx, Cox7b, Taf9b, ENSMUSG00000082939, Gm14882,
ENSMUSG00000093916, ENSMUSG00000083210, Hdx, Mir361, Pabpc5, Nap1l3, ENSMUSG00000087983, Cenpi, ENSMUSG00000102207, Armcx6, Mir7093, Tceal6, Gprasp2, Tceal8, Tceal1, Nrk, Ripply1, Gm15077, Amot, ENSMUSG00000082995, Fam120c, A230072E10Rik, Ribc1, Smc1a, Gpr173,
3010001F23Rik, Shroom2, Usp51, Rragb, Ubqln2, Gm4997, Prdx4, ENSMUSG00000081222, Eif1ax, Map7d2, Gm15204, Piga, Prps2
